microRNA set: L3MBTL2
Species: Homo sapiens
Database: miEAA, NPInter mature

microRNAs (18):
hsa-miR-1236-3p, hsa-miR-378b, hsa-miR-422a, hsa-miR-27b-3p, hsa-miR-769-3p, hsa-miR-668-3p, hsa-miR-92a-2-5p, hsa-miR-432-3p, hsa-miR-744-3p, hsa-miR-378a-3p, hsa-miR-378c, hsa-miR-27a-3p, hsa-miR-26a-2-3p, hsa-miR-936, hsa-miR-1193, hsa-miR-516a-3p, hsa-miR-151a-3p, hsa-miR-2115-3p
